# flavone metabolic process (GO:0051552)

Organism: Homo sapiens
Source: miEAA, GO Annotations indirect mature

microRNAs (1):
hsa-miR-124-3p
